Gene set: LYMPH NODE DLBCL
Species: Homo sapiens
Database: SignatureDB (Staudt laboratory)

Genes (156):
- A2M
- ACP5
- ACTN1
- ADAMTSL4
- ADH6
- AIF1
- ALDH1A1
- ASAH1
- B2M
- BTN3A2
- C3AR1
- CASP1
- CASP4
- CCL18
- CCL2
- CCL5
- CCM2
- CCR1
- CCR5
- CD14
- CD33
- CD4
- CD63
- CD68
- CD81
- ADGRE5
- CEBPB
- CHKA
- COL15A1
- COL3A1
- COL4A2
- COL6A1
- CREG1
- CSF1
- CSF1R
- CSF2RB
- CSF3R
- CST3
- CCN2
- CTSA
- CTSB
- CTSL
- CTSS
- CXCL10
- CXCL9
- CXCR6
- CYBB
- CYP1B1
- CYP27A1
- CYP51A1
- DAB2
- DAPK1
- DFFA
- DPYD
- ENG
- PIEZO1
- FAP
- FASLG
- FCER1G
- FCGR1A
- FCGRT
- FLNA
- FN1
- FOSL2
- FPR1
- FPR2
- FTH1
- FTL
- GAS1
- GBP1
- GLIPR2
- GLUL
- GNLY
- GPX1
- GZMA
- GZMB
- GZMH
- HLA-A
- HLA-B
- HLA-E
- HLA-G
- ICAM1
- IFI30
- IFITM1
- IFITM3
- IGF2R
- IL13RA1
- IL15RA
- IL1R1
- IL2RB
- IL32
- IRF1
- IRS2
- ITGA5
- ITGB2
- ITM2B
- KCTD12
- LAIR1
- LAMP1
- LAPTM4A
- LCP2
- LILRB1
- LITAF
- LTB
- LTBR
- MARCKS
- MCAM
- MEF2A
- MGAT1
- MMP2
- MMP9
- MT1H
- MT2A
- MYD88
- NKG7
- NSF
- PDGFRB
- PLAU
- PLAUR
- POSTN
- PSMB10
- PSMB9
- RPS2
- SAT1
- SCARB2
- SDC4
- SH2B2
- SIRPA
- SLC31A2
- SNX20
- SOD2
- SPARC
- STAT1
- STAT4
- STX11
- TAF6
- TAP1
- TAP2
- THBS1
- THY1
- TIMP1
- TIMP2
- TIMP3
- TNC
- TNFAIP2
- TNFRSF14
- TNFSF13
- TOMM40
- TPP1
- TRIM22
- TYROBP
- UBE2L6
- UBE2Z
- VAC14
- VAMP5
- WARS1
